Organism: Homo sapiens
Source: Gene Ontology annotations
Aspect: molecular function
Evidence codes: IBA biological aspect of ancestor

Genes annotated directly (2):
- PARK7 (Parkinsonism associated deglycase): enables, IBA
- GATD1 (glutamine amidotransferase class 1 domain containing 1): enables, IBA

GO term: glyoxalase III activity
Catalysis of the reaction: methylglyoxal + H2O = D-lactate.
Identifier: GO:0019172
Synonyms: (R)-lactate hydro-lyase; D-lactate dehydratase
Parent terms: is a hydro-lyase activity
